# positive regulation of strand invasion

Organism: Rattus norvegicus
Source: Gene Ontology annotations
Aspect: biological process
Evidence codes: ISO sequence orthology

Any process that increases the rate, frequency or extent of strand invasion. Strand invasion is the process in which the nucleoprotein complex (composed of the broken single-strand DNA and the recombinase) searches and identifies a region of homology in intact duplex DNA. The broken single-strand DNA displaces the like strand and forms Watson-Crick base pairs with its complement, forming a duplex in which each strand is from one of the two recombining DNA molecules.

Genes annotated directly (1):
- Wrn (WRN RecQ like helicase): involved in, ISO

Identifier: GO:0098530
Synonyms: positive regulation of Rad51-mediated strand invasion
Parent terms: is a positive regulation of DNA metabolic process; is a regulation of strand invasion
Regulates: positively regulates DNA strand invasion
